Organism: Drosophila melanogaster
Source: FlyEnrichr library GO Molecular Function 2018
Set type: genes annotated to a Gene Ontology molecular function

Genes (43):
inaD, CG12448, Fip1, Cpsf160, CG2765, Kat60, RpL34a, CG18135, jar, Cam, zip, milt, alphaTub84D, l(2)gl, ENGase, aPKC, didum, Kap-alpha3, CG18063, RpL23, Nedd4, scra, smg, inc, CG14692,
tgo, ck, crp, Mlc-c, shg, asp, CG13544, CG2258, mira, sqh, Bap60, Hsp26, CG6834, CG14687, Eb1, Cad99C, Socs16D, elgi

Set: myosin binding (GO:0017022)
